Relations of Homo sapiens FAIM in curated interaction databases, through Pathway Commons

FAIM interacts with AP2M1 (BioGRID) [PMID 32015347]; ASNS (BioGRID) [PMID 35831314]; B3GALT5 (BioGRID) [PMID 33961781]; BCAR1 (BioGRID) [PMID 33001583]; CASP4 (BioGRID) [PMID 35831314]; CDR2L (IntAct/BioGRID) [PMID 32296183]; CSTF3 (BioGRID) [PMID 35831314]; DAPP1 (IntAct/BioGRID) [PMID 32296183]; DNAJC17 (BioGRID) [PMID 35831314]; DNAJC27 (BioGRID) [PMID 33961781]; FAS (BioGRID) [PMID 34917906]; GFUS (BioGRID) [PMID 35831314]; GNA11 (BioGRID) [PMID 35831314]; GTF3C4 (BioGRID) [PMID 33961781]; H1-1 (IntAct/BioGRID) [PMID 30021884]; H2BC12L (IntAct/BioGRID) [PMID 30021884]; H2BC18 (IntAct/BioGRID) [PMID 30021884]; H2BC9 (IntAct/BioGRID) [PMID 30021884]; INCA1 (IntAct/BioGRID) [PMID 32296183]; IRS1 (BioGRID) [PMID 35831314]; KCNE3 (BioGRID) [PMID 33961781]; KLHDC2 (IntAct/BioGRID) [PMID 28514442, 33961781]; LHX3 (IntAct/BioGRID) [PMID 32296183]; LMNA (BioGRID) [PMID 24623722]; NADK2 (BioGRID) [PMID 35831314].
FAIM interacts with NAPG (BioGRID) [PMID 33961781]; QRSL1 (BioGRID) [PMID 35831314]; RIGI (BioGRID) [PMID 35831314]; RSPH1 (IntAct) [PMID 35914814]; SEPHS1 (BioGRID) [PMID 35831314]; SIVA1 (BioGRID) [PMID 32015347]; SPRY2 (IntAct/BioGRID) [PMID 25416956]; SYS1 (BioGRID) [PMID 33961781]; TBL3 (BioGRID) [PMID 33961781]; THUMPD1 (BioGRID) [PMID 35831314]; TNFRSF1B (BioGRID) [PMID 33961781]; TPT1 (BioGRID) [PMID 28846114]; TRIM11 (BioGRID) [PMID 33961781]; TRIM62 (IntAct/BioGRID) [PMID 32296183]; WDR47 (BioGRID) [PMID 33961781]; XIAP (BioGRID) [PMID 24305822, 32015347]; ZNF16 (IntAct/BioGRID) [PMID 32296183]; ZRANB1 (IntAct/BioGRID) [PMID 32296183].